L-lysine catabolic process
Rattus norvegicus, Gene Ontology annotations

The chemical reactions and pathways resulting in the breakdown of L-lysine.

Identifier: GO:0019477
Synonyms: L-lysine breakdown; L-lysine catabolism; L-lysine degradation
Parent terms: is a amino acid catabolic process; is a proteinogenic amino acid catabolic process
Aspect: biological process
Evidence codes: IBA biological aspect of ancestor; IEA electronic annotation; ISO sequence orthology; ISS sequence or structural similarity

Genes annotated directly (5):
- Aass (aminoadipate-semialdehyde synthase): acts upstream of or within, ISO | involved in, ISS; IBA; IEA; ISO
- Gcdh (glutaryl-CoA dehydrogenase): involved in, IEA; ISO
- Aldh7a1 (aldehyde dehydrogenase 7 family, member A1): involved in, ISS; IEA; ISO
- Echs1 (enoyl-CoA hydratase, short chain 1): involved in, IEA; ISO
- Dhtkd1 (dehydrogenase E1 and transketolase domain containing 1): involved in, IEA; ISO

Genes annotated directly: involved in, ISO (4):
Pipox Aadat Crym Dld
